Organism: Rattus norvegicus
Source: Rat Genome Database, Mammalian Phenotype annotations

Genes whose perturbation gives this phenotype (1):
- Gja8 (gap junction protein, alpha 8): PMID:27871290

Phenotype: increased circulating malondialdehyde level
increase in the amount of malonaldehyde in the blood, serum, or plasma
Identifier: MP:0014874
Synonyms: increased circulating 1,3-propanedial level; increased circulating 1,3-propanedialdehyde level; increased circulating 1,3-propanedione level; increased circulating malonaldehyde level; increased circulating malonic aldehyde level; increased circulating malonyldialdehyde level
Parent terms: is a increased malondialdehyde level; is a abnormal circulating malondialdehyde level
